Gene set: Role of Abl in Robo-Slit signaling
Species: Homo sapiens
Database: Harmonizome dataset Reactome Pathways 2014
Link: http://www.reactome.org/PathwayBrowser/#/R-HSA-428890
Set type: pathway

Genes (9):
- ABL1 (ABL proto-oncogene 1, non-receptor tyrosine kinase)
- ABL2 (ABL proto-oncogene 2, non-receptor tyrosine kinase)
- CAP1 (cyclase associated actin cytoskeleton regulatory protein 1)
- CAP2 (cyclase associated actin cytoskeleton regulatory protein 2)
- CLASP1 (cytoplasmic linker associated protein 1)
- CLASP2 (cytoplasmic linker associated protein 2)
- GPC1 (glypican 1)
- ROBO1 (roundabout guidance receptor 1)
- SLIT2 (slit guidance ligand 2)
